gestational trophoblastic neoplasm
Mus musculus, Alliance of Genome Resources disease annotations

A group of diseases arising from pregnancy that are commonly associated with hyperplasia of trophoblasts (TROPHOBLAST) and markedly elevated human CHORIONIC GONADOTROPIN. They include HYDATIDIFORM MOLE, invasive mole (HYDATIDIFORM MOLE, INVASIVE), placental-site trophoblastic tumor (TROPHOBLASTIC TUMOR, PLACENTAL SITE), and CHORIOCARCINOMA. These neoplasms have varying propensities for invasion and spread.

Identifier: DOID:3590
Synonyms: gestational trophoblastic disease; gestational trophoblastic diseases; gestational trophoblastic neoplasia; gestational trophoblastic neoplasms
Parent terms: is a endometrial cancer; is a trophoblastic neoplasm
Evidence codes: IEA electronic annotation

Associated genes (10):
- Cga (glycoprotein hormones, alpha subunit): marker via orthology, IEA based on CGA (Hsa)
- Eftud2 (elongation factor Tu GTP binding domain containing 2): marker via orthology, IEA based on EFTUD2 (Hsa)
- Khdc3 (KH domain containing 3, subcortical maternal complex member): implicated via orthology, IEA based on KHDC3L (Hsa)
- Mei1 (meiotic double-stranded break formation protein 1): implicated via orthology, IEA based on MEI1 (Hsa)
- Mlh1 (mutL homolog 1): implicated via orthology, IEA based on MLH1 (Hsa)
- Mmp2 (matrix metallopeptidase 2): marker via orthology, IEA based on MMP2 (Hsa)
- Msh2 (mutS homolog 2): marker via orthology, IEA based on MSH2 (Hsa)
- Nlrp2 (NLR family, pyrin domain containing 2): implicated via orthology, IEA based on NLRP7 (Hsa)
- Pdgfrb (platelet derived growth factor receptor, beta polypeptide): marker via orthology, IEA based on PDGFRB (Hsa)
- Top6bl (TOP6B like initiator of meiotic double strand breaks): implicated via orthology, IEA based on TOP6BL (Hsa)
